Set: organic cyclic compound binding (part 2 of 2)
Species: Homo sapiens
Database: Harmonizome dataset GO Molecular Function Annotations 2015
Description: Interacting selectively and non-covalently with an organic cyclic compound, any molecular entity that contains carbon arranged in a cyclic molecular structure. (Gene Ontology, GO_0097159)
Link: http://amigo.geneontology.org/amigo/term/GO:0097159
Set type: molecular function

Genes, continued:
NOL4 NOL6 NOL7 NOL8 NOL9 NOLC1 NOM1 NONO NOP10 NOP14 NOP16 NOP2 NOP53 NOP56 NOP58 NOP9 NOS1 NOS2 NOS3 NOSIP NOSTRIN NOTCH1 NOTO NOVA1 NOVA2
NOX1 NOX4 NOX5 NPAS1 NPAS2 NPAS3 NPAS4 NPC1 NPC2 NPM1 NPM2 NPM3 NPR1 NPR2 NPTN NQO1 NR0B1 NR0B2 NR1D1 NR1D2 NR1H2 NR1H3 NR1H4 NR1I2 NR1I3
NR2C1 NR2C2 NR2E1 NR2E3 NR2F1 NR2F2 NR2F6 NR3C1 NR3C2 NR4A1 NR4A2 NR4A3 NR5A1 NR5A2 NR6A1 NRAS NRBP1 NRBP2 NRF1 NRIP1 NRK NRL NSA2 NSD2 NSF
NSRP1 NSUN2 NSUN3 NSUN4 NSUN5 NSUN6 NT5C NT5C1A NT5C2 NT5C3A NT5C3B NT5E NT5M NTHL1 NTPCR NTRK1 NTRK2 NTRK3 NUAK1 NUAK2 NUBP1 NUBP2 NUBPL NUCB1 NUCB2
NUCKS1 NUCLEOLIN NUDT1 NUDT16 NUDT16L1 NUDT2 NUDT21 NUDT4 NUDT5 NUDT7 NUFIP1 NUFIP2 NUGGC NUP153 NUP42 NUPR1 NUSAP1 NVL NWD1 NXF1 NXF3 NXF5 NYNRIN OARD1 OAS1
OAS2 OAS3 OASL OAT OBSCN OGDH OGDHL OGG1 OLA1 OLIG1 OLIG2 OLIG3 ONECUT1 ONECUT2 ONECUT3 OOEP OPA1 OPLAH ORC1 ORC2 ORC3 ORC4 ORC5 ORC6 OSBP
OSBP2 OSBPL10 OSBPL2 OSBPL3 OSBPL5 OSBPL7 OSBPL8 OSR1 OSR2 OTP OTUD4 OTUD7A OTUD7B OTX1 OTX2 OVOL1 OVOL2 OVOL3 OXSR1 P2RX1 P2RX2 P2RX3 P2RX4 P2RX5 P2RX6
P2RX7 P2RY1 P2RY4 P4HB PA2G4 PABPC1 PABPC1L PABPC3 PABPC4 PABPC5 PABPN1 PABPN1L PAICS PAIP1 PAIP2 PAIP2B PAK1 PAK2 PAK3 PAK4 PAK5 PAK6 PALB2 PALM3 PAN2
PAN3 PANK1 PANK2 PANK3 PANK4 PAPOLA PAPOLB PAPOLG PAPSS1 PAPSS2 PAQR5 PAQR7 PAQR8 PARK7 PARN PARP1 PARP12 PARP2 PARP4 PARPBP PARS2 PASK PATL1 PATL2 PATZ1
PAX1 PAX2 PAX3 PAX4 PAX5 PAX6 PAX7 PAX8 PAX9 PAXBP1 PBK PBRM1 PBX1 PBX2 PBX3 PBX4 PC PCBP1 PCBP2 PCBP3 PCBP4 PCCA PCCB PCDH20 PCDHGA9
PCF11 PCGF2 PCGF6 PCK1 PCK2 PCNA PCSK9 PDAP1 PDCD11 PDCD2 PDCD4 PDCD5 PDE10A PDE11A PDE1A PDE2A PDE3A PDE4A PDE4B PDE4D PDE5A PDE6C PDE6G PDE6H PDGFRA
PDGFRB PDIA2 PDIA3 PDIA4 PDIK1L PDK1 PDK2 PDK3 PDK4 PDPK1 PDS5B PDX1 PDXK PEAK1 PEBP1 PEF1 PEG10 PEG3 PELP1 PER1 PER2 PES1 PEX1 PEX6 PFAS
PFKFB1 PFKFB2 PFKFB3 PFKFB4 PFKL PFKM PFKP PFN1 PFN2 PGD PGK1 PGK2 PGR PGRMC1 PGRMC2 PGS1 PHAX PHB1 PHC1 PHC2 PHC3 PHF20 PHF21A PHF5A PHF6
PHGDH PHKG1 PHKG2 PHOX2A PHOX2B PHTF1 PHTF2 PHYKPL PI4K2A PI4K2B PI4KA PI4KB PIAS1 PIAS2 PIAS4 PIF1 PIK3C2A PIK3C2B PIK3C2G PIK3C3 PIK3CA PIK3CB PIK3CD PIK3CG PIK3R4
PIKFYVE PIM1 PIM2 PIM3 PIN4 PINK1 PINX1 PIP4K2A PIP4K2B PIP4K2C PIP5K1A PIP5K1B PIP5K1C PIP5KL1 PITX1 PITX2 PITX3 PIWIL1 PIWIL2 PIWIL3 PIWIL4 PKDCC PKLR PKM PKMYT1
PKN1 PKN2 PKN3 PKNOX1 PKNOX2 PLA2G1B PLAG1 PLAGL1 PLAGL2 PLEC PLK1 PLK2 PLK3 PLK4 PLK5 PLPBP PLSCR1 PML PMP2 PMS1 PMS2 PMVK PNCK PNISR PNKP
PNLDC1 PNMA3 PNN PNO1 PNP PNPLA8 PNPO PNPT1 POGK POGZ POLA1 POLA2 POLB POLD1 POLD2 POLDIP2 POLDIP3 POLE POLE2 POLE3 POLE4 POLG POLG2 POLH POLI
POLK POLL POLM POLN POLQ POLR1A POLR1B POLR1C POLR1D POLR1E POLR1G POLR1H POLR2A POLR2B POLR2C POLR2D POLR2E POLR2F POLR2G POLR2H POLR2I POLR2J POLR2K POLR2L POLR3A
POLR3B POLR3C POLR3D POLR3F POLR3H POLR3K POLRMT POMK POP1 POP4 POP7 POPDC1 POPDC2 POR POT1 POU1F1 POU2AF1 POU2F1 POU2F2 POU2F3 POU3F1 POU3F2 POU3F3 POU3F4 POU4F1
POU4F2 POU4F3 POU5F1 POU5F1B POU5F2 POU6F1 POU6F2 PPARA PPARD PPARG PPARGC1A PPARGC1B PPHLN1 PPIA PPIB PPIE PPIG PPIL4 PPIP5K1 PPIP5K2 PPOX PPP1CC PPP1R10 PPP1R8 PPP5C
PPRC1 PQBP1 PRAG1 PRDM1 PRDM10 PRDM12 PRDM13 PRDM14 PRDM15 PRDM16 PRDM2 PRDM4 PRDM5 PRDM6 PRDM7 PRDM8 PRDM9 PRDX1 PRDX5 PREB PRIM2 PRKAA1 PRKAA2 PRKACA PRKACB
PRKACG PRKAG1 PRKAG2 PRKAG3 PRKAR1A PRKAR1B PRKAR2A PRKAR2B PRKCA PRKCB PRKCD PRKCE PRKCG PRKCH PRKCI PRKCQ PRKCZ PRKD1 PRKD2 PRKD3 PRKDC PRKG1 PRKG2 PRKRA PRKRIP1
PRKX PRM1 PRM2 PRMT1 PRMT5 PRODH PROM2 PROP1 PROX1 PROX2 PRP4K PRPF3 PRPF31 PRPF38A PRPF38B PRPF4 PRPF40A PRPF6 PRPF8 PRPS1 PRPS1L1 PRPS2 PRR12 PRR3 PRRC2A
PRRC2B PRRC2C PRRX1 PRRX2 PRTFDC1 PSAT1 PSIP1 PSKH1 PSKH2 PSMA1 PSMA6 PSMC1 PSMC2 PSMC3 PSMC3IP PSMC4 PSMC5 PSMC6 PSMD4 PSPC1 PSTK PTBP1 PTBP2 PTBP3 PTCD1
PTCD2 PTCD3 PTCH1 PTF1A PTGES2 PTGIS PTGS1 PTGS2 PTK2 PTK2B PTK6 PTK7 PTPA PTPN1 PTRH1 PUF60 PUM1 PUM2 PUM3 PURA PURB PURG PUS1 PUS10 PUS3
PUS7 PUS7L PUSL1 PXDN PXDNL PXK PYGB PYGL PYGM PYM1 QARS QDPR QKI QRSL1 R3HCC1 R3HCC1L R3HDM1 R3HDM2 R3HDM4 RAB10 RAB11A RAB11B RAB12 RAB13 RAB14
RAB15 RAB17 RAB18 RAB19 RAB1A RAB1B RAB20 RAB21 RAB22A RAB23 RAB24 RAB25 RAB26 RAB27A RAB27B RAB28 RAB29 RAB2A RAB2B RAB30 RAB31 RAB32 RAB33A RAB33B RAB34
RAB35 RAB36 RAB37 RAB38 RAB39A RAB39B RAB3A RAB3B RAB3C RAB3D RAB40A RAB40AL RAB40B RAB40C RAB41 RAB42 RAB43 RAB4A RAB4B RAB5A RAB5B RAB5C RAB6A RAB6B RAB6C
RAB7A RAB7B RAB8A RAB8B RAB9A RAB9B RABGAP1 RABGEF1 RABL2A RABL2B RABL3 RABL6 RAC1 RAC2 RAC3 RACK1 RAD1 RAD17 RAD18 RAD23A RAD23B RAD50 RAD51 RAD51AP1 RAD51B
RAD51C RAD51D RAD52 RAD54B RAD54L RAD54L2 RADX RAE1 RAF1 RAG1 RAG2 RAI1 RALA RALB RALY RALYL RAMAC RAN RANBP17 RANBP2 RAP1A RAP1B RAP2A RAP2B RAP2C
RAPGEF2 RAPGEF3 RAPGEF4 RARA RARB RARG RARS1 RARS2 RASD1 RASD2 RASEF RASL10A RASL10B RASL11A RASL11B RASL12 RAVER1 RAVER2 RAX RAX2 RB1 RBBP4 RBBP5 RBBP6 RBBP7
RBBP8 RBFOX1 RBFOX2 RBFOX3 RBKS RBL2 RBM10 RBM11 RBM12 RBM12B RBM15 RBM15B RBM17 RBM18 RBM19 RBM20 RBM22 RBM23 RBM24 RBM25 RBM26 RBM27 RBM28 RBM3 RBM33
RBM34 RBM38 RBM39 RBM4 RBM41 RBM42 RBM43 RBM44 RBM45 RBM46 RBM47 RBM48 RBM4B RBM5 RBM6 RBM7 RBM8A RBMS1 RBMS2 RBMS3 RBMX RBMX2 RBMXL1 RBMXL2 RBMXL3
RBMY1A1 RBMY1B RBMY1D RBMY1E RBPJ RBPJL RBPMS RBPMS2 RC3H1 RC3H2 RCAN1 RCAN2 RCAN3 RCC1 RCC1L RCC2 RCL1 RCOR1 RCOR2 RCOR3 RDM1 RDX RECQL RECQL4 RECQL5
REL RELA RELB REM1 REM2 RENBP REPIN1 RERE RERG RERGL REST RET REV1 REV3L REXO1 REXO2 REXO4 RFC1 RFC2 RFC3 RFC4 RFC5 RFK RFTN1 RFX1
RFX2 RFX3 RFX4 RFX5 RFX6 RFX7 RFX8 RFXANK RFXAP RHEB RHEBL1 RHOA RHOB RHOBTB1 RHOBTB2 RHOBTB3 RHOC RHOD RHOF RHOG RHOH RHOJ RHOQ RHOT1 RHOT2
RHOU RHOV RHOXF1 RHOXF2 RHOXF2B RIDA RIGI RIMKLA RIMKLB RIMS1 RIOK1 RIOK2 RIOK3 RIPK1 RIPK2 RIPK3 RIT1 RIT2 RLF RMI2 RNASE1 RNASE10 RNASE11 RNASE12 RNASE13
RNASE2 RNASE3 RNASE4 RNASE6 RNASE7 RNASE8 RNASE9 RNASEH1 RNASEH2A RNASEL RNASET2 RND1 RND2 RND3 RNF10 RNF11 RNF112 RNF141 RNF20 RNF4 RNF40 RNF6 RNGTT RNMT RNPC3
RNPS1 RO60 ROCK1 ROCK2 ROR1 ROR2 RORA RORC ROS1 RP2 RP9 RPA1 RPA2 RPA3 RPA4 RPAP1 RPF1 RPF2 RPGR RPL10 RPL10A RPL11 RPL12 RPL13 RPL13A
RPL14 RPL15 RPL18 RPL18A RPL19 RPL21 RPL22 RPL23 RPL23A RPL24 RPL26 RPL27 RPL27A RPL28 RPL29 RPL3 RPL30 RPL31 RPL32 RPL34 RPL35 RPL35A RPL36 RPL36A RPL37
RPL37A RPL38 RPL39 RPL3L RPL4 RPL41 RPL5 RPL6 RPL7 RPL7A RPL7L1 RPL8 RPL9 RPLP0 RPLP1 RPLP2 RPN1 RPP25 RPP25L RPP30 RPS10 RPS11 RPS12 RPS13 RPS14
RPS15 RPS15A RPS16 RPS17 RPS18 RPS19 RPS19BP1 RPS2 RPS20 RPS21 RPS23 RPS24 RPS25 RPS27 RPS27A RPS27L RPS28 RPS3 RPS3A RPS4X RPS4Y1 RPS4Y2 RPS5 RPS6 RPS6KA1
RPS6KA2 RPS6KA3 RPS6KA4 RPS6KA5 RPS6KA6 RPS6KB1 RPS6KB2 RPS6KC1 RPS6KL1 RPS7 RPS8 RPS9 RPSA RPTOR RPUSD1 RPUSD2 RPUSD3 RPUSD4 RRAD RRAGA RRAGB RRAGC RRAGD RRAS RRAS2
RRBP1 RREB1 RRM1 RRP1 RRP12 RRP1B RRP36 RRP7A RRP8 RRP9 RRS1 RSL1D1 RSRC2 RTCA RTCB RTEL1 RTF1 RTKN RTL3 RTL4 RTN4 RTRAF RUNX1 RUNX1T1 RUNX2
RUNX3 RUVBL1 RUVBL2 RXRA RXRB RXRG RYBP RYK RYR2 S100A16 S100A4 S100G SAFB SAFB2 SALL1 SALL2 SALL3 SALL4 SAMD4A SAMD4B SAMHD1 SAMSN1 SAP18 SAP30 SAP30L
SAR1A SAR1B SARNP SARS1 SARS2 SART1 SART3 SATB1 SATB2 SBDS SBK1 SBK2 SBK3 SCAF1 SCAF11 SCAF4 SCAF8 SCAND3 SCAP SCG3 SCG5 SCLY SCMH1 SCML1 SCML2
SCML4 SCN8A SCP2 SCRT1 SCRT2 SCX SCYL1 SCYL2 SCYL3 SDHA SDHC SDHD SDS SDSL SEC14L2 SEC23IP SEC61B SEC63 SECISBP2 SECISBP2L SELENOH SEPHS1 SEPHS2 SEPSECS SEPTIN1
SEPTIN10 SEPTIN11 SEPTIN12 SEPTIN14 SEPTIN2 SEPTIN3 SEPTIN4 SEPTIN5 SEPTIN6 SEPTIN7 SEPTIN8 SEPTIN9 SERBP1 SERPINA3 SERPINA6 SERPINH1 SET SETBP1 SETD1A SETD1B SETDB1 SETDB2 SETMAR SETX SF1
SF3A1 SF3A2 SF3A3 SF3B1 SF3B2 SF3B3 SF3B4 SF3B6 SFPQ SFSWAP SGK1 SGK2 SGPL1 SHBG SHMT1 SHMT2 SHOX SHOX2 SHPK SHPRH SIK2 SIK3 SIM1 SIM2 SIN3A
SIRT1 SIRT2 SIRT3 SIRT4 SIRT5 SIRT6 SIRT7 SIX1 SIX2 SIX3 SIX4 SIX5 SIX6 SKIC2 SKIL SLBP SLC16A1 SLC16A3 SLC19A1 SLC22A2 SLC22A4 SLC22A5 SLC25A11 SLC25A5 SLC27A1
SLC27A2 SLC27A3 SLC27A4 SLC27A5 SLC27A6 SLC28A1 SLC28A2 SLC28A3 SLC2A4RG SLC3A2 SLC46A1 SLC6A3 SLC6A4 SLFN11 SLFN12 SLFN12L SLFN13 SLFN14 SLFN5 SLFNL1 SLIRP SLK SLTM SLU7 SMAD1
SMAD2 SMAD3 SMAD4 SMAD5 SMAD6 SMAD7 SMAD9 SMARCA1 SMARCA2 SMARCA4 SMARCA5 SMARCAD1 SMARCAL1 SMARCB1 SMARCC1 SMARCC2 SMARCD2 SMARCE1 SMC1A SMC1B SMC2 SMC3 SMC4 SMC5 SMC6
SMCHD1 SMG1 SMG6 SMNDC1 SMUG1 SMYD1 SMYD3 SNAI1 SNAI2 SNAI3 SNAPC1 SNAPC3 SNAPC4 SNCA SND1 SNIP1 SNRK SNRNP200 SNRNP27 SNRNP35 SNRNP40 SNRNP70 SNRPA SNRPA1 SNRPB
SNRPB2 SNRPC SNRPD1 SNRPD2 SNRPD3 SNRPE SNRPF SNRPG SNRPN SNTB2 SNU13 SNUPN SNW1 SOAT1 SOAT2 SOD2 SOHLH1 SON SORBS2 SORD SOS1 SOS2 SOX1 SOX10 SOX11
SOX12 SOX13 SOX14 SOX15 SOX17 SOX18 SOX2 SOX21 SOX3 SOX30 SOX4 SOX5 SOX6 SOX7 SOX8 SOX9 SP1 SP100 SP110 SP140 SP140L SP2 SP3 SP4 SP5
SP6 SP7 SP8 SP9 SPAG1 SPAG7 SPAST SPATA24 SPATS2 SPATS2L SPDEF SPEG SPEN SPG7 SPHK1 SPHK2 SPI1 SPIB SPIC SPO11 SPOUT1 SPR SPRN SPRTN SPTBN1
SPTLC1 SPTLC2 SPTLC3 SPZ1 SQLE SRBD1 SRC SRCAP SREBF1 SREBF2 SREK1 SREK1IP1 SRF SRFBP1 SRL SRMS SRP14 SRP19 SRP54 SRP68 SRP72 SRP9 SRPK1 SRPK2 SRPK3
SRPRA SRPRB SRR SRRM1 SRRM2 SRRM4 SRRT SRSF1 SRSF10 SRSF11 SRSF12 SRSF2 SRSF3 SRSF4 SRSF5 SRSF6 SRSF7 SRSF8 SRSF9 SRXN1 SRY SSB SSBP1 SSBP2 SSBP3
SSBP4 SSH1 SSH2 SSH3 SSRP1 SSX1 SSX3 SSX5 SSX7 ST13 ST18 STAR STARD3 STARD5 STARD9 STAT1 STAT2 STAT3 STAT4 STAT5A STAT5B STAT6 STAU1 STAU2 STC2
STING1 STIP1 STK10 STK11 STK16 STK17A STK17B STK24 STK25 STK26 STK3 STK31 STK32A STK32B STK32C STK33 STK35 STK36 STK38 STK38L STK39 STK4 STK40 STKLD1 STN1
STOX1 STRA13 STRADA STRADB STRAP STRBP STXBP1 STYK1 SUB1 SUCLA2 SUCLG1 SUCLG2 SUGP1 SUGP2 SULT1E1 SUMO1 SUMO2 SUOX SUPT16H SUPT3H SUPT5H SUPT6H SUPV3L1 SURF6 SUV39H1
SUV39H2 SUZ12 SWAP70 SWSAP1 SYCP1 SYCP2 SYCP3 SYF2 SYK SYN1 SYN2 SYN3 SYNCRIP SYNE1 SYNJ1 SYNJ2 SYP TADA2A TADA2B TAF1 TAF11 TAF12 TAF13 TAF15 TAF1A
TAF1B TAF1C TAF1D TAF1L TAF2 TAF4 TAF4B TAF5 TAF6 TAF6L TAF7 TAF7L TAF9 TAL1 TAL2 TAOK1 TAOK2 TAOK3 TAP1 TAP2 TARBP1 TARBP2 TARDBP TARS1 TARS2
TARS3 TASOR TAT TBCA TBCK TBK1 TBL1X TBL1XR1 TBL2 TBL3 TBP TBPL1 TBPL2 TBR1 TBX1 TBX10 TBX15 TBX18 TBX19 TBX2 TBX20 TBX21 TBX22 TBX3 TBX4
TBX5 TBX6 TBXAS1 TBXT TCEA1 TCEA2 TCEA3 TCEANC TCEANC2 TCERG1 TCF12 TCF15 TCF20 TCF21 TCF24 TCF25 TCF3 TCF4 TCF7 TCF7L1 TCF7L2 TCFL5 TCN1 TCN2 TCOF1
TCP1 TDG TDO2 TDP1 TDP2 TDRD10 TDRD12 TDRD3 TDRD7 TDRD9 TDRKH TEAD1 TEAD2 TEAD3 TEAD4 TEC TEF TEFM TEK TEN1 TENT2 TENT4A TENT4B TENT5A TEP1
TERB1 TERF1 TERF2 TERF2IP TERT TES TESK1 TESK2 TET1 TET2 TET3 TEX14 TFAM TFAP2A TFAP2B TFAP2C TFAP2D TFAP2E TFAP4 TFB1M TFB2M TFCP2 TFCP2L1 TFDP1 TFDP2
TFDP3 TFE3 TFEB TFEC TFIP11 TFPT TFRC TGFBR1 TGFBR2 TGIF1 TGIF2LX TGIF2LY TGM2 TH THAP1 THAP10 THAP11 THAP12 THAP2 THAP3 THAP4 THAP5 THAP6 THAP7 THAP8
THAP9 THG1L THNSL1 THNSL2 THOC1 THOC2 THOC3 THOC5 THOC6 THOC7 THRA THRAP3 THRB THUMPD1 THUMPD2 THUMPD3 TIA1 TIAL1 TIE1 TIGD1 TIGD2 TIGD3 TIGD4 TIGD5 TIGD6
TIGD7 TIMM44 TIMM50 TINAG TINF2 TIPARP TK1 TK2 TKFC TLK1 TLK2 TLR3 TLR7 TLR8 TLR9 TLX1 TLX2 TLX3 TMEM18 TMEM250 TMEM63A TMEM63B TMF1 TMPO TMSB4X
TNF TNFAIP3 TNIK TNK1 TNK2 TNP1 TNP2 TNPO1 TNRC18 TNRC6A TNRC6B TNRC6C TNS1 TOE1 TOP1 TOP1MT TOP2A TOP2B TOP3A TOP3B TOPBP1 TOPORS TOR1A TOR1B TOR2A
TOR3A TOR4A TOX TOX2 TOX3 TOX4 TP53 TP53BP1 TP53I3 TP53RK TP63 TP73 TPD52L2 TPK1 TPO TPR TPRX1 TPT1 TPX2 TRA2A TRA2B TRAF4 TRANK1 TRAP1 TRDMT1
TRERF1 TREX1 TREX2 TRIB1 TRIB2 TRIB3 TRIM16 TRIM21 TRIM23 TRIM24 TRIM25 TRIM26 TRIM27 TRIM28 TRIM32 TRIM33 TRIM56 TRIM71 TRIO TRIP13 TRIP6 TRIT1 TRMT1 TRMT10A TRMT10C
TRMT11 TRMT1L TRMT2A TRMT6 TRMU TRNAU1AP TRNP1 TRNT1 TRPM4 TRPM6 TRPM7 TRPS1 TRPV1 TRPV4 TRUB1 TRUB2 TSEN2 TSEN34 TSFM TSG101 TSHZ1 TSHZ2 TSHZ3 TSLIG3A TSLIG3B
TSN TSNAX TSPO TSPO2 TSPYL2 TSR1 TSSK1B TSSK2 TSSK3 TSSK4 TSSK6 TST TTBK1 TTBK2 TTC14 TTC5 TTC9B TTF1 TTF2 TTK TTL TTN TTPA TUBA1A TUBA1B
TUBA1C TUBA3E TUBA4A TUBAL3 TUBB TUBB1 TUBB2A TUBB2B TUBB3 TUBB4A TUBB4B TUBB6 TUBB8 TUBD1 TUBE1 TUBG1 TUBG2 TUFM TUT1 TUT4 TUT7 TWF1 TWF2 TWIST1 TWIST2
TWNK TXK TXN TXNRD1 TXNRD2 TXNRD3 TYK2 TYMS TYRO3 TYW1 TYW1B TYW5 U2AF1L4 U2AF2 U2SURP UBA1 UBA2 UBA3 UBA5 UBA6 UBA7 UBAP2 UBAP2L UBC UBE2A
UBE2B UBE2C UBE2D1 UBE2D2 UBE2D3 UBE2D4 UBE2E1 UBE2E2 UBE2E3 UBE2F UBE2G1 UBE2G2 UBE2H UBE2I UBE2J1 UBE2J2 UBE2K UBE2L3 UBE2M UBE2N UBE2O UBE2Q1 UBE2Q2 UBE2QL1 UBE2R2
UBE2S UBE2T UBE2U UBE2W UBE2Z UBFD1 UBN1 UBN2 UBP1 UBR5 UBTF UBTFL1 UCHL5 UCK1 UCK2 UCKL1 UGDH UGP2 UGT1A1 UGT1A8 UHMK1 UHRF1 UHRF2 ULK1 ULK2
ULK3 ULK4 UNC50 UNCX UNK UPF1 UPF2 UPF3A UPF3B URB1 URGCP USF1 USF2 USO1 USP10 USP3 USP36 USP6 UTP11 UTP14A UTP15 UTP18 UTP20 UTP23 UTP25
UTP3 UTP4 UTP6 UXS1 VARS1 VARS2 VAX1 VAX2 VCP VDAC2 VDAC3 VDR VENTX VEZF1 VIM VIRMA VPS11 VPS4A VPS4B VPS72 VRK1 VRK2 VRK3 VRTN VSX1
VSX2 VWA8 WARS1 WARS2 WBP11 WBP2 WBP4 WDHD1 WDR3 WDR33 WDR36 WDR43 WDR46 WDR6 WDR75 WEE1 WEE2 WHR1 WNK1 WNK2 WNK3 WNK4 WNT1 WNT11 WNT5A
WRAP53 WRN WRNIP1 WT1 XBP1 XDH XIRP1 XPA XPC XPO1 XPO5 XPOT XRCC1 XRCC2 XRCC3 XRCC4 XRCC5 XRCC6 XRN1 XRN2 XYLB YAP1 YARS1 YARS2 YBX1
YBX2 YBX3 YEATS4 YES1 YLPM1 YME1L1 YRDC YTHDC1 YTHDC2 YTHDF1 YTHDF2 YTHDF3 YWHAE YWHAG YWHAZ YY1 YY2 ZAP70 ZBED1 ZBED11 ZBED2 ZBED3 ZBED4 ZBED5 ZBED6
ZBED8 ZBED8L ZBP1 ZBTB1 ZBTB10 ZBTB11 ZBTB12 ZBTB14 ZBTB16 ZBTB17 ZBTB18 ZBTB2 ZBTB20 ZBTB21 ZBTB22 ZBTB24 ZBTB25 ZBTB26 ZBTB3 ZBTB32 ZBTB33 ZBTB34 ZBTB35 ZBTB37 ZBTB38
ZBTB39 ZBTB4 ZBTB40 ZBTB41 ZBTB42 ZBTB43 ZBTB44 ZBTB45 ZBTB46 ZBTB47 ZBTB48 ZBTB49 ZBTB5 ZBTB6 ZBTB7A ZBTB7B ZBTB7C ZBTB8A ZBTB8B ZBTB9 ZC3H10 ZC3H11A ZC3H13 ZC3H14 ZC3H15
ZC3H18 ZC3H4 ZC3H7A ZC3H7B ZC3H8 ZC3HAV1 ZCCHC10 ZCCHC12 ZCCHC13 ZCCHC14 ZCCHC17 ZCCHC18 ZCCHC2 ZCCHC24 ZCCHC3 ZCCHC4 ZCCHC7 ZCCHC8 ZCCHC9 ZCRB1 ZDBF2 ZDHHC1 ZEB1 ZEB2 ZFAND3
ZFAND5 ZFAND6 ZFAT ZFC3H1 ZFHX2 ZFHX3 ZFHX4 ZFP1 ZFP14 ZFP2 ZFP28 ZFP3 ZFP30 ZFP36 ZFP36L1 ZFP36L2 ZFP37 ZFP41 ZFP42 ZFP57 ZFP62 ZFP64 ZFP69 ZFP69B ZFP82
ZFP90 ZFP91 ZFP92 ZFPL1 ZFPM1 ZFPM2 ZFR ZFR2 ZFX ZFY ZGLP1 ZGPAT ZHX1 ZHX2 ZHX3 ZIC1 ZIC2 ZIC3 ZIC4 ZIC5 ZIK1 ZIM2 ZIM3 ZKSCAN1 ZKSCAN2
ZKSCAN3 ZKSCAN4 ZKSCAN5 ZKSCAN7 ZKSCAN8 ZMAT1 ZMAT2 ZMAT3 ZMAT4 ZMYM1 ZMYM3 ZMYM4 ZMYM6 ZMYND11 ZNF10 ZNF100 ZNF101 ZNF106 ZNF107 ZNF112 ZNF114 ZNF117 ZNF12 ZNF121 ZNF124
ZNF132 ZNF133 ZNF134 ZNF135 ZNF136 ZNF138 ZNF14 ZNF140 ZNF141 ZNF142 ZNF143 ZNF146 ZNF148 ZNF154 ZNF155 ZNF157 ZNF16 ZNF160 ZNF165 ZNF169 ZNF17 ZNF174 ZNF175 ZNF18 ZNF180
ZNF181 ZNF182 ZNF184 ZNF189 ZNF19 ZNF195 ZNF197 ZNF2 ZNF20 ZNF200 ZNF202 ZNF205 ZNF207 ZNF208 ZNF211 ZNF212 ZNF213 ZNF214 ZNF215 ZNF217 ZNF219 ZNF22 ZNF221 ZNF222 ZNF223
ZNF224 ZNF225 ZNF226 ZNF227 ZNF229 ZNF23 ZNF230 ZNF232 ZNF233 ZNF234 ZNF235 ZNF236 ZNF239 ZNF24 ZNF248 ZNF25 ZNF250 ZNF251 ZNF253 ZNF254 ZNF256 ZNF257 ZNF26 ZNF260 ZNF263
ZNF264 ZNF266 ZNF267 ZNF268 ZNF273 ZNF274 ZNF275 ZNF276 ZNF277 ZNF28 ZNF280A ZNF280B ZNF280C ZNF280D ZNF281 ZNF282 ZNF283 ZNF284 ZNF285 ZNF286A ZNF286B ZNF287 ZNF292 ZNF296 ZNF3
ZNF30 ZNF300 ZNF302 ZNF304 ZNF311 ZNF316 ZNF317 ZNF318 ZNF319 ZNF32 ZNF320 ZNF322 ZNF324 ZNF324B ZNF326 ZNF329 ZNF331 ZNF333 ZNF334 ZNF335 ZNF337 ZNF33A ZNF33B ZNF34 ZNF341
ZNF343 ZNF345 ZNF346 ZNF347 ZNF35 ZNF350 ZNF354A ZNF354B ZNF354C ZNF358 ZNF362 ZNF366 ZNF367 ZNF37A ZNF382 ZNF383 ZNF384 ZNF385A ZNF385B ZNF385D ZNF391 ZNF394 ZNF395 ZNF396 ZNF397
ZNF398 ZNF404 ZNF407 ZNF408 ZNF41 ZNF410 ZNF414 ZNF415 ZNF416 ZNF417 ZNF418 ZNF419 ZNF420 ZNF423 ZNF425 ZNF426 ZNF429 ZNF43 ZNF430 ZNF431 ZNF432 ZNF433 ZNF436 ZNF438 ZNF439
ZNF44 ZNF440 ZNF441 ZNF442 ZNF443 ZNF444 ZNF445 ZNF446 ZNF449 ZNF45 ZNF451 ZNF454 ZNF460 ZNF461 ZNF462 ZNF467 ZNF468 ZNF469 ZNF470 ZNF471 ZNF473 ZNF479 ZNF48 ZNF480 ZNF483
ZNF484 ZNF485 ZNF486 ZNF488 ZNF490 ZNF491 ZNF492 ZNF493 ZNF496 ZNF497 ZNF500 ZNF501 ZNF502 ZNF503 ZNF506 ZNF507 ZNF510 ZNF511 ZNF512 ZNF512B ZNF513 ZNF514 ZNF516 ZNF517 ZNF518A
ZNF518B ZNF519 ZNF521 ZNF524 ZNF526 ZNF527 ZNF528 ZNF529 ZNF530 ZNF532 ZNF534 ZNF536 ZNF540 ZNF541 ZNF543 ZNF544 ZNF546 ZNF547 ZNF548 ZNF549 ZNF550 ZNF551 ZNF552 ZNF554 ZNF555
ZNF556 ZNF557 ZNF558 ZNF559 ZNF560 ZNF561 ZNF562 ZNF563 ZNF564 ZNF565 ZNF566 ZNF567 ZNF568 ZNF569 ZNF57 ZNF570 ZNF571 ZNF572 ZNF573 ZNF574 ZNF575 ZNF576 ZNF577 ZNF578 ZNF579
ZNF580 ZNF581 ZNF582 ZNF583 ZNF584 ZNF585A ZNF585B ZNF586 ZNF587 ZNF587B ZNF589 ZNF592 ZNF593 ZNF594 ZNF596 ZNF597 ZNF598 ZNF599 ZNF600 ZNF605 ZNF606 ZNF607 ZNF610 ZNF611 ZNF613
ZNF614 ZNF615 ZNF616 ZNF618 ZNF619 ZNF620 ZNF621 ZNF622 ZNF623 ZNF624 ZNF625 ZNF626 ZNF627 ZNF628 ZNF629 ZNF630 ZNF638 ZNF639 ZNF641 ZNF644 ZNF646 ZNF648 ZNF649 ZNF652 ZNF653
ZNF654 ZNF655 ZNF658 ZNF660 ZNF662 ZNF664 ZNF665 ZNF667 ZNF668 ZNF669 ZNF670 ZNF671 ZNF672 ZNF674 ZNF675 ZNF676 ZNF677 ZNF679 ZNF680 ZNF681 ZNF682 ZNF683 ZNF684 ZNF687 ZNF688
ZNF689 ZNF69 ZNF691 ZNF692 ZNF695 ZNF696 ZNF697 ZNF699 ZNF7 ZNF70 ZNF700 ZNF701 ZNF703 ZNF705A ZNF705D ZNF705G ZNF707 ZNF708 ZNF709 ZNF71 ZNF710 ZNF711 ZNF713 ZNF714 ZNF716
ZNF718 ZNF721 ZNF726 ZNF727 ZNF728 ZNF729 ZNF730 ZNF732 ZNF735 ZNF736 ZNF737 ZNF74 ZNF740 ZNF746 ZNF747 ZNF749 ZNF750 ZNF75A ZNF75D ZNF76 ZNF761 ZNF763 ZNF764 ZNF765 ZNF766
ZNF768 ZNF77 ZNF770 ZNF771 ZNF772 ZNF773 ZNF774 ZNF775 ZNF776 ZNF777 ZNF778 ZNF780A ZNF780B ZNF781 ZNF782 ZNF784 ZNF785 ZNF786 ZNF787 ZNF789 ZNF79 ZNF790 ZNF791 ZNF792 ZNF793
ZNF799 ZNF8 ZNF80 ZNF800 ZNF805 ZNF808 ZNF81 ZNF812P ZNF813 ZNF814 ZNF816 ZNF821 ZNF823 ZNF827 ZNF829 ZNF83 ZNF831 ZNF835 ZNF836 ZNF837 ZNF84 ZNF841 ZNF843 ZNF844 ZNF845
ZNF846 ZNF85 ZNF850 ZNF853 ZNF860 ZNF862 ZNF865 ZNF875 ZNF878 ZNF879 ZNF880 ZNF883 ZNF891 ZNF90 ZNF91 ZNF92 ZNF93 ZNF98 ZNF99 ZNFX1 ZNG1A ZNG1B ZNG1C ZNG1E ZNG1F
ZRANB2 ZRANB3 ZRSR2 ZSCAN1 ZSCAN10 ZSCAN16 ZSCAN18 ZSCAN2 ZSCAN20 ZSCAN21 ZSCAN22 ZSCAN23 ZSCAN25 ZSCAN26 ZSCAN29 ZSCAN30 ZSCAN31 ZSCAN32 ZSCAN4 ZSCAN5A ZSCAN5B ZSCAN9 ZW10 ZXDA ZXDB
ZXDC ZYX ZZZ3
